microRNA set: glial cell projection elongation (GO:0106091)
Species: Mus musculus
Database: miEAA, GO Annotations indirect mature

microRNAs (4):
- mmu-miR-124-3p
- mmu-miR-24-3p
- mmu-miR-7b-5p
- mmu-miR-9-5p
